Relations of Homo sapiens SIK2 in curated interaction databases, through Pathway Commons

SIK2 interacts with ACACA (IntAct) [PMID 27478041]; ACTB (BioGRID) [PMID 33947818]; ACTBL2 (BioGRID) [PMID 33947818]; ACTN1 (BioGRID) [PMID 33947818]; ACTN4 (BioGRID) [PMID 33947818]; ACTR2 (BioGRID) [PMID 33947818]; ACTR3 (BioGRID) [PMID 33947818]; ALPL (BioGRID) [PMID 33947818]; ANG (BIND) [PMID 12842050]; ANPEP (BioGRID) [PMID 33947818]; APP (BioGRID) [PMID 21832049]; ARPC1A (BioGRID) [PMID 33947818]; ARPC1B (BioGRID) [PMID 33947818]; ARPC2 (BioGRID) [PMID 33947818]; ARPC3 (BioGRID) [PMID 33947818]; ARPC4 (BioGRID) [PMID 33947818]; ARPC5 (BioGRID) [PMID 33947818]; ARPC5L (BioGRID) [PMID 33947818]; ATF1 (BioGRID) [PMID 25852190]; BAG2 (IntAct/BioGRID) [PMID 25852190]; BASP1 (BioGRID) [PMID 33947818]; CALD1 (BioGRID) [PMID 33947818]; CD59 (BioGRID) [PMID 33947818]; CDC42 (BioGRID) [PMID 33947818]; CDH13 (BioGRID) [PMID 33947818].
SIK2 interacts with CEP250 (IntAct/BioGRID) [PMID 20708153]; CETN3 (IntAct) [PMID 20708153]; CLTB (BioGRID) [PMID 33947818]; CORO1C (BioGRID) [PMID 33947818]; CPM (BioGRID) [PMID 33947818]; CRTC2 (BIND/BioGRID/HPRD) [PMID 15454081, 22462548, 29211348]; CRTC3 (BioGRID) [PMID 29211348]; CSNK1A1 (IntAct/BioGRID) [PMID 25852190]; CTTN (BioGRID) [PMID 33947818]; DUSP16 (BioGRID) [PMID 33961781]; DYNLL1 (BioGRID) [PMID 33947818]; EGLN3 (IntAct/BioGRID) [PMID 26972000]; EMD (IntAct/BioGRID) [PMID 25852190]; ENAM (BioGRID) [PMID 33947818]; FANCA (BioGRID) [PMID 34058059]; FBXW11 (BioGRID) [PMID 25515538]; FBXW7 (BioGRID) [PMID 32437091]; FLNA (BioGRID) [PMID 33947818]; FMNL2 (BioGRID) [PMID 33947818]; FOLR1 (BioGRID) [PMID 33947818]; FUS (IntAct/BioGRID) [PMID 25852190]; GABARAPL2 (IntAct/BioGRID) [PMID 25416956]; GARRE1 (BioGRID) [PMID 29395067]; GNAI3 (BioGRID) [PMID 33947818]; HDAC5 (BioGRID) [PMID 22462548, 23393134].
SIK2 interacts with HSPA1A (BioGRID/HPRD) [PMID 16306228, 33961781]; HSPA1B (BioGRID/HPRD) [PMID 16306228, 33961781]; HSPA2 (IntAct/BioGRID) [PMID 25852190]; HSPA4 (BioGRID) [PMID 24129571]; HSPA7 (BioGRID) [PMID 33961781]; HSPB1 (IntAct/BioGRID) [PMID 25852190]; IL13RA2 (IntAct/BioGRID) [PMID 28514442]; IL17RA (IntAct/BioGRID) [PMID 28514442]; IQGAP1 (BioGRID) [PMID 33947818]; IRS1 (HPRD) [PMID 12624099]; LIMA1 (BioGRID) [PMID 33947818]; LRRC61 (BioGRID) [PMID 33961781]; MYH10 (BioGRID) [PMID 33947818]; MYH11 (BioGRID) [PMID 33947818]; MYH14 (BioGRID) [PMID 33947818]; MYH9 (BioGRID) [PMID 33947818]; MYL3 (BioGRID) [PMID 33947818]; MYL6 (BioGRID) [PMID 33947818]; MYL9 (BioGRID) [PMID 33947818]; NCK2 (BioGRID) [PMID 36736316]; OBSL1 (BioGRID) [PMID 31343991]; PIK3CA (IntAct) [PMID 27478041]; PIK3R1 (IntAct) [PMID 27478041]; PPP1CA (BioGRID) [PMID 33947818]; PPP1CB (BioGRID) [PMID 33947818].
SIK2 interacts with PPP1CC (BioGRID) [PMID 33947818]; PPP1R12A (BioGRID) [PMID 33947818]; PPP1R12B (BioGRID) [PMID 33947818]; PPP2CA (IntAct/BioGRID/HPRD) [PMID 16306228, 24841198]; PPP2R1A (BioGRID) [PMID 24841198]; PPP2R1B (IntAct/HPRD) [PMID 16306228]; PPP2R2A (IntAct/BioGRID/HPRD) [PMID 16306228, 33947818, 36736316]; PPP2R2B (IntAct) [PMID 19156129]; PPP2R2C (IntAct/BioGRID) [PMID 24841198, 26186194, 28514442, 33961781]; PRKAA1 (BioGRID) [PMID 16306228]; PRKACA (BioGRID) [PMID 33957083]; PROZ (IntAct/BioGRID) [PMID 28514442, 33961781]; S100A2 (BioGRID) [PMID 33961781]; S100P (BioGRID) [PMID 33961781]; SFN (BioGRID) [PMID 36736316]; SHROOM3 (IntAct/BioGRID) [PMID 25852190]; SIK1 (IntAct/BioGRID) [PMID 28514442, 33961781]; SLC25A1 (IntAct/BioGRID) [PMID 25852190]; SLC25A13 (IntAct/BioGRID) [PMID 25852190]; SMG1 (BioGRID) [PMID 33947818]; SPSB4 (BioGRID) [PMID 33961781]; TPM2 (BioGRID) [PMID 33947818]; TRIM25 (BioGRID) [PMID 29117863]; TRIM28 (IntAct/BioGRID) [PMID 25852190, 34558647]; TUBA4A (IntAct/BioGRID) [PMID 25852190].
SIK2 interacts with TULP2 (IntAct/BioGRID) [PMID 28514442, 33961781]; VCP (IntAct/BioGRID/HPRD) [PMID 16306228, 24129571, 24841198, 32814053]; VIRMA (BioGRID) [PMID 29507755]; XPO1 (BioGRID) [PMID 26673895]; YES1 (BioGRID) [PMID 33947818]; YTHDC2 (BioGRID) [PMID 33947818]; YWHAB (IntAct/BioGRID) [PMID 36931259]; YWHAE (IntAct/BioGRID) [PMID 24129571, 25852190, 36931259]; YWHAG (IntAct/BioGRID) [PMID 36931259]; YWHAH (IntAct/BioGRID) [PMID 36931259]; YWHAQ (IntAct/BioGRID) [PMID 22462548, 29211348, 36931259]; YWHAZ (IntAct/BioGRID) [PMID 24129571, 36931259].